Dnaja1
Mus musculus, miEAA, miRTarBase mature

microRNAs (3):
mmu-miR-1968-5p mmu-miR-3102-3p mmu-miR-5135
